Organism: Homo sapiens
Source: Harmonizome dataset GO Biological Process Annotations 2023
Set type: biological process
Association: gene-biological process associations from curated gene annotations
Measurement: association by literature curation

Genes (8):
APLP2, ENPP1, GRB10, GSK3A, LEP, PEA15, PID1, SELENOS

Gene set: negative regulation of glucose import
Any process that stops, prevents, or reduces the frequency, rate or extent of the import of the hexose monosaccharide glucose into a cell or organelle. (Gene Ontology, GO_0046325)
Link: http://amigo.geneontology.org/amigo/term/GO_0046325
